Phenotype: Reduced branched-chain alpha-keto acid dehydrogenase activity in cultured fibroblasts
Species: Homo sapiens
Database: Human Phenotype Ontology gene annotations
Description: Activity of branched-chain alpha-keto acid dehydrogenase complex (EC 1.2.4.4) below the lower limit of normal in cultured fibroblasts.
Identifier: HP:4000207
Parent terms: is a Abnormal enzyme activity in cultured fibroblasts

Genes with this phenotype in their diseases (1):
- BCKDHA (branched chain keto acid dehydrogenase E1 subunit alpha): maple syrup urine disease type 1A (OMIM:248600)
